X-linked Emery-Dreifuss muscular dystrophy 6
Homo sapiens, Rat Genome Database disease ontology annotations

An Emery-Dreifuss muscular dystrophy that has material basis in an X-linked recessive mutation of the FHL1 gene on chromosome Xq26.3.

Identifier: DOID:0070251
Synonyms: EDMD6; Emery-Dreifuss muscular dystrophy 6; X-Linked Myopathy with Postural Muscle Atrophy; XMPMA
Parent terms: is a X-linked recessive disease; is a Emery-Dreifuss muscular dystrophy
Evidence codes: IAGP association of genotype and phenotype

Genes annotated directly (2):
- EMD (emerin): IAGP from ClinVar PMID:25741868
- FHL1 (four and a half LIM domains 1): IAGP from ClinVar; IAGP from OMIM; IAGP from ClinVar PMID:16199547; 16 more
